hsa-miR-138-1-3p
Homo sapiens, DIANA-TarBase v9

Targets supported by HITS-CLIP (284):
GPR161, SRSF3, WNK1, USP44, WIF1, RABGAP1, MTDH, NOVA1, HSPA12A, ATP6V1G1, ARHGAP5, PPP3CC, GGNBP2, PRPF8, SORL1, NLGN4Y, ACACA, SLC2A1, DDX3X, ITSN1, HNRNPH3, ITPR1, ZMYM4, FBXW7, CDC42BPB,
PKIA, CDC34, ARHGEF10, LSM14A, MRFAP1, EEF2, ATP2A2, CSDE1, TMSB4X, CMTM7, TASOR2, KMT2A, ZNF609, DAG1, OGDH, FERMT2, ENSG00000268643, CORO1C, BICC1, DDX21, UBR4, RPS23, YWHAB, SPECC1L-ADORA2A, HP1BP3,
YWHAG, FHIT, DHX15, ENSG00000258674, UQCRC1, MEN1, ARHGAP20, RNF19B, STIM1, PSMC5, ARID4B, AQR, ZNF326, RPS17, TMOD3, AKAP9, ARL6IP1, RCHY1, MAP2K2, HSP90AB1, XPO1, CCT6A, NUP155, PNISR, EIF4G2,
SMNDC1, EP400, CEBPZ, GART, PPP1CC, PTPRG, DOCK10, EFEMP1, NBEAL1, VIRMA, GRIK1, NT5E, MED29, DCTN4, HADHB, HIPK1, PSMA7, RANBP2, ENSG00000256500, ENSG00000260836, GMFB, APPBP2, RPA3, AFDN, LEMD3,
CLTA, TRIM8, DHX16, TM2D1, CKAP5, ZNF821, HECTD1, SNRNP40, PAFAH1B2, CUL4A, TAF1B, SHISA6, KIF5A, DCBLD2, PIP4K2B, GNPAT, BLTP3A, CSTF3, EIF3A, ARPC1A, FAM91A1, PEBP1, BORCS7-ASMT, BRD8, GSK3A,
TAB3, AFTPH, CDK5RAP2, SRSF4, TGFBR1, RASGRF1, DST, GRM5, CFDP1, PUM2, FN1, ARFIP1, IGF1R, DHX8, NEFM, SMC2, KLHL15, G3BP2, KDM4A, ANKS3, GNAL, MAGED1, TMEM248, IARS1, APPL1,
SRRM2, CNKSR2, STX12, AS3MT, DSTN, TOPBP1, GOLM2, SPARC, MTCH1, NIT2, ATF6B, BLTP1, HNRNPUL2, PSMD11, NCEH1, CLIP1, UIMC1, ENSG00000284292, ATRX, SPATS2L, FNDC3A, COQ10B, DOP1A, PCM1, NDUFA13,
SLC71A1, BIVM-ERCC5, ZNF281, CYP1B1, TRRAP, ZC3H15, IPO7, GIGYF2, HSP90AA1, UGCG, ENSG00000288637, EZH2, PRDM4, FLNB, SPEN, MARS2, DENND4A, N4BP2L2, BIRC6, CSGALNACT1, KIF23, ITPRID2, BBX, TIAL1, SLK,
TXNRD1, ABHD4, C6orf62, CCNA2, HELLS, SPECC1L, ERCC5, ANKRD50, MAP2, SMC1A, CUL5, TSR1, PNMA8C, TOP2A, NT5C2, ERP44, IL13RA1, ENSG00000284989, KBTBD11-OT1, SEL1L3, PKM, MADD, ACTN4, HUWE1, SETBP1,
MOGS, VPS35, CNOT6L, NRAS, SLC30A9, RNF217, GMNN, RIF1, AMOTL2, EIF1AD, SPTAN1, GTF2I, PAICS, TNKS2, ERGIC1, CDCA4, CAPN2, AP2B1, HIVEP2, NAP1L1, TMEM35A, PNN, DMXL2, IDE, EFNB2,
ENC1, ZFP36L2, IFT57, HERC1, CALM1, PEX13, METAP2, ENSG00000283761, SMC4, CNTN1, NAT9, DOCK5, DUSP5, DLG5, PRRC2C, RPN2, LMTK2, RAP2B, COL1A2, MAP1B, NPTN, CNOT6, PLXNB2, RNF141, ANKRD34C,
PSME4, YWHAQ, MAGI2, CYLD, ARF4, PHGDH, PSAT1, LTBP1, YAP1

Targets supported by HITS-CLIP, PAR-CLIP (1):
- MARCKS (myristoylated alanine rich protein kinase C substrate)

Targets supported by PAR-CLIP (22):
- ATP2B3 (ATPase plasma membrane Ca2+ transporting 3)
- CAD (carbamoyl-phosphate synthetase 2, aspartate transcarbamylase, and dihydroorotase)
- CCDC82 (coiled-coil domain containing 82)
- CPEB4 (cytoplasmic polyadenylation element binding protein 4)
- FARSB (phenylalanyl-tRNA synthetase subunit beta)
- GUCY1A2 (guanylate cyclase 1 soluble subunit alpha 2)
- LUZP1 (leucine zipper protein 1)
- MACROH2A1 (macroH2A.1 histone)
- MAPK1 (mitogen-activated protein kinase 1)
- MT-CYB (mitochondrially encoded cytochrome b)
- NUF2 (NUF2 component of NDC80 kinetochore complex)
- PGAM5 (PGAM family member 5, mitochondrial serine/threonine protein phosphatase)
- PNPLA6 (patatin like domain 6, lysophospholipase)
- PPP4R1 (protein phosphatase 4 regulatory subunit 1)
- RAB6A (RAB6A, member RAS oncogene family)
- RAC1 (Rac family small GTPase 1)
- RBFOX1 (RNA binding fox-1 homolog 1)
- SMAD4 (SMAD family member 4)
- UBE2R2 (ubiquitin conjugating enzyme E2 R2)
- UFD1 (ubiquitin recognition factor in ER associated degradation 1)
- VAPA (VAMP associated protein A)
- ZNF107 (zinc finger protein 107)

Targets supported by qCLASH (2):
- ADAMTS5 (ADAM metallopeptidase with thrombospondin type 1 motif 5)
- SON (SON DNA and RNA binding protein)
